GO term: broad specificity oxidative DNA demethylase activity
Species: Bos taurus
Database: Gene Ontology annotations
Description: Catalysis of the reaction: a methylated nucleobase within DNA + 2-oxoglutarate + O2 = a nucleobase within DNA + formaldehyde + succinate + CO2. Catalyzes oxidative demethylation of the DNA base lesions N1- methyladenine, N3-methylcytosine, N1-methylguanine, and N3- methylthymine. Can also act of RNA.
Identifier: GO:0035516
Synonyms: 2-oxoglutarate-dependent DNA demethylase
Parent terms: is a 2-oxoglutarate-dependent dioxygenase activity; is a DNA demethylase activity
Aspect: molecular function
Evidence codes: IBA biological aspect of ancestor; IEA electronic annotation; ISS sequence or structural similarity

Genes annotated directly (5):
- ALKBH1 (alkB homolog 1, histone H2A dioxygenase): enables, IEA; IBA
- ALKBH2 (alkB homolog 2, alpha-ketoglutarate dependent dioxygenase): enables, IEA; ISS; IBA
- ALKBH3 (alkB homolog 3, alpha-ketoglutarate dependent dioxygenase): enables, IEA; ISS
- ALKBH4 (alkB homolog 4, lysine demethylase): enables, IEA
- FTO (FTO alpha-ketoglutarate dependent dioxygenase): enables, IEA
